Organism: Xenopus laevis
Source: Alliance of Genome Resources disease annotations
Evidence codes: IEA electronic annotation

Associated genes (1):
- vcl.S (vinculin S homeolog): implicated via orthology, IEA based on VCL (Hsa)

Disease: hypertrophic cardiomyopathy 15
A familial hypertrophic cardiomyopathy that has material basis in heterozygous mutation in the vinculin gene (VCL) on chromosome 10q22.
Identifier: DOID:0110321
Synonyms: cardiomyopathy familial hypertrophic 15; CMH15
Parent terms: is a familial hypertrophic cardiomyopathy
